GOBP_POSITIVE_REGULATION_OF_PATTERN_RECOGNITION_RECEPTOR_SIGNALING_PATHWAY
Homo sapiens, MSigDB 2026.2.Hs, GO biological process

positive regulation of pattern recognition receptor signaling pathway

Exact source: GO:0062208

Members (95):
- ADCY7 (adenylate cyclase 7)
- ANKRD17 (ankyrin repeat domain 17)
- BRCC3 (BRCA1/BRCA2-containing complex subunit 3)
- BTK (Bruton tyrosine kinase)
- CASP1 (caspase 1)
- CASR (calcium sensing receptor)
- CCDC134 (coiled-coil domain containing 134)
- CD14 (CD14 molecule)
- CD36 (CD36 molecule (CD36 blood group))
- CYBA (cytochrome b-245 alpha chain)
- DDX3X (DEAD-box helicase 3 X-linked)
- DDX60 (DExD/H-box helicase 60)
- DHX33 (DEAH-box helicase 33)
- DHX35 (DEAH-box helicase 35)
- DHX58 (DExH-box helicase 58)
- EGFR (epidermal growth factor receptor)
- F2RL1 (F2R like trypsin receptor 1)
- GBP2 (guanylate binding protein 2)
- GBP5 (guanylate binding protein 5)
- GDI1 (GDP dissociation inhibitor 1)
- GNAS (GNAS complex locus)
- HDAC6 (histone deacetylase 6)
- HERC5 (HECT and RLD domain containing E3 ubiquitin protein ligase 5)
- HERC6 (HECT and RLD domain containing E3 ubiquitin protein ligase family member 6)
- HMGB1 (high mobility group box 1)
- HSP90B1 (heat shock protein 90 beta family member 1)
- HSPA1A (heat shock protein family A (Hsp70) member 1A)
- HSPA1B (heat shock protein family A (Hsp70) member 1B)
- IFI35 (interferon induced protein 35)
- KAT2A (lysine acetyltransferase 2A)
- KCNK6 (potassium two pore domain channel subfamily K member 6)
- LATS1 (large tumor suppressor kinase 1)
- LATS2 (large tumor suppressor kinase 2)
- LBP (lipopolysaccharide binding protein)
- LRCH4 (leucine rich repeats and calponin homology domain containing 4)
- LTF (lactotransferrin)
- LYN (LYN proto-oncogene, Src family tyrosine kinase)
- MAP3K7 (mitogen-activated protein kinase kinase kinase 7)
- MAPK8 (mitogen-activated protein kinase 8)
- MARCHF5 (membrane associated ring-CH-type finger 5)
- MARK4 (microtubule affinity regulating kinase 4)
- MAVS (mitochondrial antiviral signaling protein)
- MFHAS1 (multifunctional ROCO family signaling regulator 1)
- MSR1 (macrophage scavenger receptor 1)
- MUL1 (mitochondrial E3 ubiquitin protein ligase 1)
- MYD88 (MYD88 innate immune signal transduction adaptor)
- MYO1F (myosin IF)
- NAGK (N-acetylglucosamine kinase)
- NEK7 (NIMA related kinase 7)
- NINJ1 (ninjurin 1)
- NR1H3 (nuclear receptor subfamily 1 group H member 3)
- OASL (2'-5'-oligoadenylate synthetase like)
- OR6A2 (olfactory receptor family 6 subfamily A member 2)
- P2RX7 (purinergic receptor P2X 7)
- PIKFYVE (phosphoinositide kinase, FYVE-type zinc finger containing)
- PJA2 (praja ring finger ubiquitin ligase 2)
- PLCG2 (phospholipase C gamma 2)
- PPP2CA (protein phosphatase 2 catalytic subunit alpha)
- PRKD1 (protein kinase D1)
- PTPN22 (protein tyrosine phosphatase non-receptor type 22)
- PUM1 (pumilio RNA binding family member 1)
- PUM2 (pumilio RNA binding family member 2)
- RNF39 (ring finger protein 39)
- RSAD2 (radical S-adenosyl methionine domain containing 2)
- RTN4 (reticulon 4)
- SLC15A3 (solute carrier family 15 member 3)
- SLC15A4 (solute carrier family 15 member 4)
- SLC19A1 (solute carrier family 19 member 1)
- SLC46A2 (solute carrier family 46 member 2)
- STMP1 (short transmembrane mitochondrial protein 1)
- SYK (spleen associated tyrosine kinase)
- TAB1 (TGF-beta activated kinase 1 (MAP3K7) binding protein 1)
- TASL (TLR adaptor interacting with endolysosomal SLC15A4)
- TICAM2 (TIR domain containing adaptor molecule 2)
- TIRAP (TIR domain containing adaptor protein)
- TLR1 (toll like receptor 1)
- TLR4 (toll like receptor 4)
- TLR6 (toll like receptor 6)
- TLR9 (toll like receptor 9)
- TREML4 (triggering receptor expressed on myeloid cells like 4)
- TRIM10 (tripartite motif containing 10)
- TRIM15 (tripartite motif containing 15)
- TRIM3 (tripartite motif containing 3)
- TRIM69 (tripartite motif containing 69)
- USP15 (ubiquitin specific peptidase 15)
- USP17L2 (ubiquitin specific peptidase 17 like family member 2)
- USP50 (ubiquitin specific peptidase 50)
- WDFY1 (WD repeat and FYVE domain containing 1)
- ZC3HAV1 (zinc finger CCCH-type containing, antiviral 1)
- ZCCHC3 (zinc finger CCHC-type containing 3)
- ZDHHC1 (zDHHC palmitoyltransferase 1)
- ZDHHC3 (zDHHC palmitoyltransferase 3)
- ZDHHC5 (zDHHC palmitoyltransferase 5)
- ZDHHC9 (zDHHC palmitoyltransferase 9)
- ZNRF1 (zinc and ring finger 1)
